Organism: Caenorhabditis elegans
Source: Alliance of Genome Resources disease annotations
Evidence codes: IEA electronic annotation

Associated genes (5):
- myo-1 (Myosin-1): implicated via orthology, IEA based on MYH8 (Hsa)
- myo-5 (MYOsin heavy chain structural genes): implicated via orthology, IEA based on MYH8 (Hsa)
- kin-2 (cAMP-dependent protein kinase regulatory subunit): implicated via orthology, IEA based on PRKAR1A (Hsa), Prkar1a (Mmu)
- unc-54 (Myosin-4): implicated via orthology, IEA based on MYH8 (Hsa)
- myo-2 (Myosin-2): implicated via orthology, IEA based on MYH8 (Hsa)

Disease: Carney complex
A syndrome characterized by myxomas, spotty pigmentation of the skin and endocrine overactivity.
Identifier: DOID:0050471
Synonyms: CAR; Carney complex, type 1; Carney complex, type 2; Carney complex, type I; Carney complex, type II; Carney Myxoma Endocrine Complex
Parent terms: is a autosomal dominant disease; is a syndrome; is a Skin Abnormalities; is a Myxoma; is a Multiple Abnormalities
